microRNA set: PMPCA
Species: Homo sapiens
Database: miEAA, NPInter mature

microRNAs (3):
- hsa-miR-1180-3p
- hsa-miR-141-3p
- hsa-miR-4308
